Organism: Drosophila melanogaster
Source: Gene Ontology annotations
Aspect: molecular function
Evidence codes: IBA biological aspect of ancestor; IDA direct assay; IEA electronic annotation; ISS sequence or structural similarity

Genes annotated directly (1):
- Nmt (N-myristoyl transferase): enables, IDA PMID:9044045; IEA; IBA; ISS PMID:9044045

GO term: glycylpeptide N-tetradecanoyltransferase activity
Catalysis of the reaction: tetradecanoyl-CoA + glycyl-peptide = CoA + N-tetradecanoylglycyl-peptide.
Identifier: GO:0004379
Synonyms: N-myristoyltransferase activity
Parent terms: is a myristoyltransferase activity
